# Meiosis I (GO:0007127)

Organism: Homo sapiens
Source: Enrichr library GO Biological Process 2026
Set type: genes annotated to a Gene Ontology biological process
Resource: http://www.geneontology.org/

Genes (28):
- SLC25A31 (solute carrier family 25 member 31)
- SYCP3 (synaptonemal complex protein 3)
- TRIM75 (tripartite motif containing 75)
- DDX4 (DEAD-box helicase 4)
- FOXJ3 (forkhead box J3)
- HSF2BP (heat shock transcription factor 2 binding protein)
- BRDT (bromodomain testis associated)
- SGO1 (shugoshin 1)
- MOV10L1 (Mov10 like RNA helicase 1)
- MEIOC (meiosis specific with coiled-coil domain)
- ZSCAN21 (zinc finger and SCAN domain containing 21)
- ZCWPW1 (zinc finger CW-type and PWWP domain containing 1)
- MEIOB (meiosis specific with OB-fold)
- TDRD9 (tudor domain containing 9)
- RPL10L (ribosomal protein L10 like)
- SGO2 (shugoshin 2)
- CCNA1 (cyclin A1)
- MEI1 (meiotic double-stranded break formation protein 1)
- BTBD18 (BTB domain containing 18)
- MYBL1 (MYB proto-oncogene like 1)
- BRME1 (break repair meiotic recombinase recruitment factor 1)
- PTTG2 (pituitary tumor-transforming 2)
- ING2 (inhibitor of growth family member 2)
- FOXJ2 (forkhead box J2)
- DMC1 (DNA meiotic recombinase 1)
- DNMT3L (DNA methyltransferase 3 like)
- MEIKIN (meiotic kinetochore factor)
- PTTG1 (PTTG1 regulator of sister chromatid separation, securin)
